# tribbles

Organism: Homo sapiens
Source: Harmonizome dataset GeneRIF Biological Term Annotations
Set type: biological term
Association: gene-biological term associations from literature-supported statements describing functions of genes
Measurement: association by literature curation

Genes (7):
- MCL1 (MCL1 apoptosis regulator, BCL2 family member)
- TRIB1 (tribbles pseudokinase 1)
- TRIB2 (tribbles pseudokinase 2)
- TRIB3 (tribbles pseudokinase 3)
- ATF4 (activating transcription factor 4)
- APOBEC3A (apolipoprotein B mRNA editing enzyme catalytic subunit 3A)
- RXRA (retinoid X receptor alpha)
